microRNA set: GGGGUGA
Species: Mus musculus
Database: miEAA, miRBase Seed family mature

microRNAs (1):
- mmu-miR-6943-5p
